Structure: adrenal medulla cell
Species: Danio rerio
Database: Alliance of Genome Resources curated wild-type expression
Identifier: ZFA:0009167
Synonyms: chromafin cell
Parent terms: is a anatomical entity; is a cell
Aspect: zebrafish anatomy

Genes expressed here (1):
- pomca (proopiomelanocortin a): (Larval:Day 5, RT-PCR) PMID:31868592; (Hatching:Long-pec, RNA in situ) PMID:17082325
